methyltransferase activity
Rattus norvegicus, Gene Ontology annotations

Catalysis of the transfer of a methyl group to an acceptor molecule.

Identifier: GO:0008168
Parent terms: is a transferase activity, transferring one-carbon groups
Child terms with annotated genes: C-methyltransferase activity (7); N-methyltransferase activity (102); O-methyltransferase activity (21); S-methyltransferase activity (11); RNA methyltransferase activity (63); protein methyltransferase activity (100); S-adenosylmethionine-dependent methyltransferase activity (162); DNA-methyltransferase activity (6); 5,10-methylenetetrahydrofolate-dependent methyltransferase activity (1); selenol Se-methyltransferase activity (2); dimethyl selenide methyltransferase activity (1)
Aspect: molecular function
Evidence codes: IBA biological aspect of ancestor; IDA direct assay; IEA electronic annotation; ISO sequence orthology; TAS traceable author statement

Genes annotated directly (8):
- 2700097O09Rikl (RIKEN cDNA 2700097009 gene like): enables, IBA
- Bhmt (betaine-homocysteine S-methyltransferase): enables, IDA PMID:15845641; IEA
- Mtr (5-methyltetrahydrofolate-homocysteine methyltransferase): enables, IDA PMID:15845641
- Pnmt (phenylethanolamine-N-methyltransferase): enables, TAS PMID:11514309; IEA
- Prmt1 (protein arginine methyltransferase 1): enables, ISO
- Prmt3 (protein arginine methyltransferase 3): enables, ISO
- Spout1 (SPOUT domain containing methyltransferase 1): enables, ISO
- Trmt11 (tRNA methyltransferase 11): enables, IEA; IBA

Genes annotated directly: enables, IEA; ISO (8):
Dnmt1, Dnmt3b, Eef1akmt2, Eef1akmt3, Eef1akmt4, Ehmt1, Mgmt, Prmt5

Genes annotated directly: enables, IEA (60):
Alkbh8 Asmt Bcdin3d Bhmt2 Cmtr1 Cmtr2 Coq5 Dnmt3a Dnmt3c Dot1l Dph5 Eef1akmt1 ENSRNOG00000063631 Fbl Fbll1 Ftsj1 Ftsj3 Hemk1 Hemk2 Inmt Kmt5a Kmt5al1 Lcmt1 Lcmt2 Mepce
Mettl15 Mettl16 Mettl2a Mettl4 Mettl5 Mettl8 Mrm1 Mrm2 Mrm3 Nnmt Nop2 Nsun2 Nsun3 Nsun4 Nsun5 Nsun6 Nsun7 Ntmt1 Ntmt2 Pemt Prmt2 Prmt7 Rrp8 Samtor Setd7
Setdb1 Smyd3 Suv39h1 Suv39h2 Tgs1 Trdmt1 Trmt10a Trmt13 Trmt44 Zcchc4

Shown not to apply (1):
- Mettl17 (methyltransferase like 17): enables, ISO

Further genes annotated to more specific terms (111):
- Alg9 (ALG9, alpha-1,2-mannosyltransferase)
- Antkmt (adenine nucleotide translocase lysine methyltransferase)
- As3mt (arsenite methyltransferase)
- Ash1l (ASH1 like histone lysine methyltransferase)
- Atpsckmt (ATP synthase c subunit lysine N-methyltransferase)
- Bud23 (BUD23, rRNA methyltransferase and ribosome maturation factor)
- Camkmt (calmodulin-lysine N-methyltransferase)
- Carm1 (coactivator-associated arginine methyltransferase 1)
- Carnmt1 (carnosine N-methyltransferase 1)
- Comt (catechol-O-methyltransferase)
- Comtd1 (catechol-O-methyltransferase domain containing 1)
- Coq3 (coenzyme Q3 methyltransferase)
- Dcph1 (damage control phosphatase 1)
- Dimt1 (DIM1 rRNA methyltransferase and ribosome maturation factor)
- Eef2kmt (eukaryotic elongation factor 2 lysine methyltransferase)
- Ehmt2 (euchromatic histone lysine methyltransferase 2)
- Emg1 (EMG1 N1-specific pseudouridine methyltransferase)
- Etfbkmt (electron transfer flavoprotein subunit beta lysine methyltransferase)
- Ezh1 (enhancer of zeste 1 polycomb repressive complex 2 subunit)
- Ezh2 (enhancer of zeste 2 polycomb repressive complex 2 subunit)
- Fam98a (family with sequence similarity 98, member A)
- Fam98b (family with sequence similarity 98, member B)
- Fbxo11 (F-box protein 11)
- Gamt (guanidinoacetate N-methyltransferase)
- Gnmt (glycine N-methyltransferase)
- Henmt1 (HEN methyltransferase 1)
- Hnmt (histamine N-methyltransferase)
- Hpd (4-hydroxyphenylpyruvate dioxygenase)
- Icmt (isoprenylcysteine carboxyl methyltransferase)
- Jarid2 (jumonji and AT-rich interaction domain containing 2)
- Kdm6b (lysine demethylase 6B)
- Kmt2a (lysine methyltransferase 2A)
- Kmt2b (lysine methyltransferase 2B)
- Kmt2c (lysine methyltransferase 2C)
- Kmt2d (lysine methyltransferase 2D)
- Kmt5b (lysine methyltransferase 5B)
- Kmt5c (lysine methyltransferase 5C)
- LOC120093070 (PHD finger protein 11-like)
- LOC120093163 (PHD finger protein 11-like)
- Mecom (MDS1 and EVI1 complex locus)
- Mettl1 (methyltransferase 1, tRNA methylguanosine)
- Mettl13 (methyltransferase 13, eEF1A N-terminus and K55)
- Mettl14 (methyltransferase 14, N6-adenosine-methyltransferase non-catalytic subunit)
- Mettl18 (methyltransferase 18, RPL3 N3(tau)-histidine)
- Mettl21a (methyltransferase 21A, HSPA lysine)
- Mettl21c (methyltransferase 21C, AARS1 lysine)
- Mettl21cl1 (methyltransferase like 21C-like 1)
- Mettl22 (methyltransferase 22, Kin17 lysine)
- Mettl23 (methyltransferase 23, arginine)
- Mettl3 (methyltransferase 3, N6-adenosine-methyltransferase complex catalytic subunit)
- Mettl6 (methyltransferase 6, tRNA N3-cytidine)
- Mettl9 (methyltransferase 9, His-X-His N1(pi)-histidine)
- Ndufaf5 (NADH:ubiquinone oxidoreductase complex assembly factor 5)
- Ndufaf7 (NADH:ubiquinone oxidoreductase complex assembly factor 7)
- Nsd1 (nuclear receptor binding SET domain protein 1)
- Nsd2 (nuclear receptor binding SET domain protein 2)
- Nsd3 (nuclear receptor binding SET domain protein 3)
- Pcif1 (phosphorylated CTD interacting factor 1)
- Pcmt1 (protein-L-isoaspartate (D-aspartate) O-methyltransferase 1)
- Pcmtd2 (protein-L-isoaspartate (D-aspartate) O-methyltransferase domain containing 2)
- Prdm13 (PR/SET domain 13)
- Prdm16 (PR/SET domain 16)
- Prdm2 (PR/SET domain 2)
- Prdm6 (PR/SET domain 6)
- Prdm8 (PR/SET domain 8)
- Prdm9 (PR/SET domain 9)
- Prmt1l1 (protein arginine methyltransferase 1 like 1)
- Prmt6 (protein arginine methyltransferase 6)
- Prmt8 (protein arginine methyltransferase 8)
- Prmt9 (protein arginine methyltransferase 9)
- Rnmt (RNA (guanine-7-) methyltransferase)
- Setbp1 (SET binding protein 1)
- Setd1a (SET domain containing 1A, histone lysine methyltransferase)
- Setd1b (SET domain containing 1B, histone lysine methyltransferase)
- Setd2 (SET domain containing 2, histone lysine methyltransferase)
- Setd3 (SET domain containing 3, actin N3(tau)-histidine methyltransferase)
- Setd4 (SET domain containing 4)
- Setd5 (SET domain containing 5)
- Setd6 (SET domain containing 6, protein lysine methyltransferase)
- Setdb2 (SET domain bifurcated histone lysine methyltransferase 2)
- Setmar (SET and mariner transposase domain methyltransferase)
- Sirt7 (sirtuin 7)
- Smyd1 (SET and MYND domain containing 1)
- Smyd2 (SET and MYND domain containing 2)
- Smyd4 (SET and MYND domain containing 4)
- Smyd5 (SMYD family member 5)
- Tarbp1 (tRNA guanosine 2 -O-methyltransferase TARBP1)
- Tfb1m (transcription factor B1, mitochondrial)
- Tfb2m (transcription factor B2, mitochondrial)
- Thumpd2 (THUMP domain 2 tRNA and snRNA guanosine methyltransferase)
- Thumpd3 (THUMP domain 3 tRNA guanosine methyltransferase)
- Tmt1a (thiol methyltransferase 1A)
- Tmt1b (thiol methyltransferase 1B)
- Tomt (transmembrane O-methyltransferase)
- Tp53bp1 (tumor protein p53 binding protein 1)
- Tpmt (thiopurine S-methyltransferase)
- Trmo (tRNA methyltransferase O)
- Trmt1 (tRNA methyltransferase 1)
- Trmt10b (tRNA methyltransferase 10B)
- Trmt10c (tRNA methyltransferase 10C, mitochondrial RNase P subunit)
- Trmt112 (tRNA methyltransferase activator subunit 11-2)
- Trmt1l (tRNA methyltransferase 1-like)
- Trmt2a (tRNA methyltransferase 2A)
- Trmt5 (tRNA methyltransferase 5)
- Trmt61a (tRNA methyltransferase 61A)
- Trmt9b (tRNA methyltransferase 9B (putative))
- Tyms (thymidylate synthetase)
- Tyw2 (tRNA wybutosine-synthesizing protein 2)
- Tyw3 (tRNA-yW synthesizing protein 3 homolog)
- Vcpkmt (valosin containing protein lysine methyltransferase)
- Wdr5 (WD repeat domain 5)
